Organism: Homo sapiens
Source: Gene Ontology annotations
Aspect: biological process
Evidence codes: IBA biological aspect of ancestor; IMP mutant phenotype

Genes annotated directly (11):
- DOP1A (DOP1 leucine zipper like protein A): involved in, IBA
- DOP1B (DOP1 leucine zipper like protein B): involved in, IBA
- COG4 (component of oligomeric golgi complex 4): involved in, IMP PMID:27066481; IBA
- COG3 (component of oligomeric golgi complex 3): involved in, IMP PMID:27066481; IBA
- COG8 (component of oligomeric golgi complex 8): involved in, IMP PMID:27066481; IBA
- COG6 (component of oligomeric golgi complex 6): involved in, IMP PMID:20605848; IMP PMID:27066481; IBA
- GOLGA5 (golgin A5): involved in, IBA
- COG2 (component of oligomeric golgi complex 2): involved in, IMP PMID:27066481
- COG7 (component of oligomeric golgi complex 7): involved in, IMP PMID:27066481
- COG5 (component of oligomeric golgi complex 5): involved in, IMP PMID:27066481
- COG1 (component of oligomeric golgi complex 1): involved in, IMP PMID:27066481

Complexes and other annotated entities (1):
- COG tethering complex: involved in, IMP PMID:27066481

GO term: retrograde transport, vesicle recycling within Golgi
The retrograde movement of substances within the Golgi, mediated by COP I vesicles. Cis-Golgi vesicles are constantly moving forward through the Golgi stack by cisternal progression, eventually becoming trans-Golgi vesicles. They then selectively transport membrane and luminal proteins from the trans- to the medial-Golgi while leaving others behind in the trans-Golgi cisternae; similarly, they selectively move proteins from the medial- to the cis-Golgi.
Identifier: GO:0000301
Synonyms: retrograde (vesicle recycling within Golgi) transport
Parent terms: is a intra-Golgi vesicle-mediated transport
